Organism: Candida dubliniensis CD36
Source: Gene Ontology annotations
Aspect: biological process
Evidence codes: IEA electronic annotation

Genes annotated directly (1):
- CD36_16990 (Zn(2+) transporter): acts upstream of or within, IEA

GO term: response to zinc ion starvation
Any process that results in a change in state or activity of a cell or an organism (in terms of movement, secretion, enzyme production, gene expression, etc.) as a result of a starvation stimulus, deprivation of zinc ion.
Identifier: GO:0120127
Parent terms: is a response to metal ion starvation
